GO term: dolichyl-phosphate beta-D-mannosyltransferase activity
Species: Homo sapiens
Database: Gene Ontology annotations
Description: Catalysis of the reaction: GDP-mannose + dolichyl phosphate = GDP + dolichyl D-mannosyl phosphate.
Identifier: GO:0004582
Synonyms: dolichol-phosphate-mannose synthase activity; DPM synthase activity
Parent terms: is a mannosyltransferase activity
Aspect: molecular function
Evidence codes: EXP inferred from experiment; IBA biological aspect of ancestor; IDA direct assay; IEA electronic annotation; IGI genetic interaction

Genes annotated directly (1):
- DPM1 (dolichyl-phosphate mannosyltransferase subunit 1, catalytic): enables, EXP PMID:10835346; IDA PMID:10835346; IGI with UniProtKB:Q4LDX8 (part of GPI anchor biosynthetic process) PMID:16280320; IDA PMID:9535917; 2 more

Complexes and other annotated entities (1):
- Dolichol-phosphate mannosyltransferase complex: enables, IDA PMID:10835346
